Gene set: nup153
Species: Homo sapiens
Database: Harmonizome dataset GeneRIF Biological Term Annotations
Description: nucleoporin 153kDa. Nuclear pore complexes regulate the transport of macromolecules between the nucleus and cytoplasm. They are composed of at least 100 different polypeptide subunits, many of which belong to the nucleoporin family. Nucleoporins are glycoproteins found in nuclear pores and contain characteristic pentapeptide XFXFG repeats as well as O-linked N-acetylglucosamine residues oriented towards the cytoplasm. The protein encoded by this gene has three distinct domains: a N-terminal region containing a pore targeting and an RNA-binding domain domain, a central region containing multiple zinc finger motifs, and a C-terminal region containing multiple XFXFG repeats. Alternative splicing results in multiple transcript variants of this gene. [provided by RefSeq, May 2013] (NCBI Entrez Gene Database, 9972)
Set type: biological term
Association: gene-biological term associations from literature-supported statements describing functions of genes
Measurement: association by literature curation

Genes (15):
- NUP62 (nucleoporin 62)
- MAD1L1 (mitotic arrest deficient 1 like 1)
- NUP98 (nucleoporin 98 and 96 precursor)
- KPNB1 (karyopherin subunit beta 1)
- SENP2 (SUMO specific peptidase 2)
- TP53BP1 (tumor protein p53 binding protein 1)
- RAN (RAN, member RAS oncogene family)
- KPNA2 (karyopherin subunit alpha 2)
- SPI1 (Spi-1 proto-oncogene)
- NUP214 (nucleoporin 214)
- NUP88 (nucleoporin 88)
- DICER1 (dicer 1, ribonuclease III)
- NUP153 (nucleoporin 153)
- SENP1 (SUMO specific peptidase 1)
- MTOR (mechanistic target of rapamycin kinase)
